microRNA set: TCAP
Species: Homo sapiens
Database: miEAA, NPInter mature

microRNAs (21):
hsa-miR-107, hsa-miR-136-3p, hsa-miR-326, hsa-miR-3180-3p, hsa-miR-130a-3p, hsa-miR-1910-5p, hsa-miR-612, hsa-miR-103a-2-5p, hsa-miR-770-5p, hsa-miR-23b-3p, hsa-miR-520d-3p, hsa-miR-23a-3p, hsa-miR-3128, hsa-miR-524-3p, hsa-miR-3127-5p, hsa-miR-1285-3p, hsa-miR-942-5p, hsa-miR-1283, hsa-miR-330-3p, hsa-miR-10b-3p, hsa-miR-767-3p
